Organism: Rattus norvegicus
Source: Gene Ontology annotations
Aspect: molecular function
Evidence codes: IEA electronic annotation; ISO sequence orthology

Genes annotated directly (1):
- Reg4 (regenerating family member 4): enables, IEA; ISO

GO term: mannan binding
Binding to mannan.
Identifier: GO:2001065
Parent terms: is a polysaccharide binding
